Organism: Homo sapiens
Source: Harmonizome dataset DisGeNET Gene-Phenotype Associations
Set type: phenotype
Association: gene-phenotype associations curated from genetic association studies
Measurement: genetic association by data aggregation from genome-wide association and other genetic association studies

Genes (47):
GPHN AIFM1 WWOX TWNK SNCA NUP88 POLG PPP2R2B DPM2 OPRL1 SLC52A2 TH MTM1 LAMP2 LMOD3 PDE8B POLG2 GCH1 ADSL GFM1 GLRA1 TPM2 LAMA2 ATP13A2 ACTA1
RRM2B ALG11 SLC6A3 DOK7 KLHL40 MYOD1 MRPS16 RAPSN MPZ UNC80 NEB PAM16 DDC CFL2 APOD MUSK TPM3 FIGNL1 GBA1 KLHL41 PRNP SLC25A4

Gene list: Hypokinesia
Abnormally diminished motor activity. In contrast to paralysis, hypokinesia is not characterized by a lack of motor strength, but rather by a poverty of movement. The typical habitual movements (e.g., folding the arms, crossing the legs) are reduced in frequency. (Human Phenotype Ontology, HP_0002375)
Link: https://www.disgenet.org/browser/0/1/0/C0086439
